Organism: Mus musculus
Source: Mouse Genome Informatics, Mammalian Phenotype annotations of single-gene genotypes

Genes whose perturbation gives this phenotype (2):
- Gamt (guanidinoacetate methyltransferase): Gamt<tm1Isb>/Gamt<tm1Isb> PMID:15028668
- Slc6a8 (solute carrier family 6 (neurotransmitter transporter, creatine), member 8): Slc6a8<tm1.2Clar>/Y PMID:21249153; Slc6a8<tm1.2Lbar>/Y PMID:25485098

Phenotype: decreased circulating creatine level
reduction in the amount per unit of blood of an amino acid that is found in muscle tissue of vertebrates as phosphocreatine and supplies energy for muscle contraction when metabolized
Identifier: MP:0010065
Synonyms: decreased circulating creatin concentration; decreased circulating creatine concentration; reduced circulating creatin concentration; reduced circulating creatine concentration
Parent terms: is a decreased creatine level; is a abnormal circulating creatine level
